Dorsal nucleus raphe
Mus musculus, Enrichr library Allen Brain Atlas

Set type: genes expressed above or below the brain average in a brain structure
Resource: http://www.brain-map.org/

Up-regulated or higher (301):
Rack1 Runx2 Ttc12 Ttll8 Psme1 Gch1 Lmf1 Cdhr4 Atg9b Prkra Ndufa2 Trmt112 Krtdap Tle2 ZNF799 Fam169a Cds2 Psmb1 Il4ra Cgref1 Yars2 Pcbp4 Tufm Ak7 NAT6
Postn Gabra6 Lmx1b Lhx4 Dnajc12 Trappc4 Gyg1 Cdh22 Pelo L1cam M6pr Ropn1l Sergef Tshz2 Sdf2 Rest Rnf170 Corin Ppp1r3d Hmgn1 Elovl6 Dgkq Rere Colgalt1 Lrp1b
Padi4 Tspan6 Idua Ccl28 Rac3 Wnt5a Txn1 Tbc1d9b Clcn5 Fgd5 Rbm6 Prmt2 Mrpl54 Ppp1r16a Vwa5b1 Tmx3 Rps28 Oprm1 Foxa1 Rps17 Lctl Carmil3 Apeh Gip Agr3
Slco3a1 Rragb Adamts10 Vat1 Acly Asb4 Ankrd6 Ubap2 Tns1 Ftmt Cdhr2 Mark4 Sfn Hdac3 Pgm1 Ampd3 Fdft1 Dll1 Rpl37a Slc10a4 Atg5 Sncg Fam149a Col4a2 Tm4sf20
C10ORF90 Icmt Snrpd2 Pgrmc2 Ascc1 Psma6 Dmp1 Lonp2 Bace1 Pmvk Scgb3a2 Fam193a Htr1a Ss18 Man1b1 Cspp1 Trp53 Slc22a3 C19ORF44 Rbm4 Dtna Lsr Mybph TUBA3E Lax1
Slc35f3 Akr1b1 Casp8 Hps1 Hspe1 Abcb10 Ebf1 Haus4 Tmem33 Pgap1 Vit Mcrip1 Gabrq Hsdl1 Prkcq Amigo2 Bbx Tkt Fam3c Snx6 Sec24a Acp6 Mgat4c Nemp1 Cideb
Mvk Abat Col4a1 Pnoc Ccdc78 Grem2 Gatad1 Itfg1 Esr2 Exoc5 Sirt4 Kif15 Cdyl2 Fancl Pde3a Castor2 Trappc5 Ddc Gjd4 Aida Nsdhl Pcdh11x Gsto2 KIAA1024L Mrps15
Mospd2 Rimklb Cthrc1 Spin4 Zbtb7b Sc5d Podxl2 Ucn Wwp2 Cert1 Fchsd1 Popdc1 Elp3 Acaca Plekhg4 Cyp51 Psmd1 Kcnk7 Lancl3 Mxd1 Nop56 Ptov1 Cryba2 Fam184a Lrrc43
Runx1 Use1 Tmx1 Cbln4 Rit2 Slc5a7 Rps10 Ncam1 fh Gpc5 Drc11 Ppargc1b Slc18a3 Lims2 Bbs4 Tmem176b Lamp3 Vps33b Cpa5 Xrcc3 Insig1 Rfx7 Mis18bp1 Cntn1 Slc17a8
Arhgdig Slc18a2 Oprl1 Gns Or52d1 Cct3 S100a10 Htr1b Kcnk9 Tram1l1 Kif3a Calcr Xcr1 Pacrg Recql5 Ier3ip1 Scrib Asb5 Myom3 Xbp1 C14ORF166 Stard13 Sh2d7 Pcsk6 Rcan3
Ift46 Man2b2 Zbtb2 Fah Uck1 Cd46 Sox15 Rhbdd2 Mapk15 Fam8a1 Hcrtr1 Frmd4a Pcdhac2 Prkn Epas1 Tm4sf1 Cntnap3 Crat Zw10 Esr1 As3mt Slc6a4 Chat Maob Arhgap12
Pakap Ugdh Maoa Pcdhac1 Asl Gata3 Erap1 Mrpl35 Susd2 Tubgcp3 Cubn Dgkk En1 Antkmt Nsun3 TAZ Klf11 Rgs2 Hdac6 Grip2 Stx3 Sync Chpf2 Pfdn4 Tph2
Vapb

Down-regulated or lower (300):
A3galt2, Abhd16b, Acbd7, Acss1, Actn2, Adamts13, Adgrg7, Adra2a, Alox5ap, Alpi, Ambra1, Amdhd2, Ankar, Ankrd22, Ankrd40, Apof, Arid3a, Armc5, Arpp19, Art1, Asb9, Atf7ip2, Atp7a, Atxn1, Axin2,
Baiap2l1, Bik, Bspry, C11ORF70, C14ORF79, C15ORF48, C19ORF57, C1ORF194, C1ORF53, C1qa, C1qtnf2, C2ORF73, C5ORF47, C8ORF74, C9ORF152, Calhm4, Calml4, Ccdc12, Ccdc122, Ccdc125, Ccdc182, Ccrl2, Cd7, Cdc20, Cdc40,
Cdh19, Cdkl3, Celf5, Cetn1, Cib3, Clip1, Cnot6, Col4a4, Cox7a1, Crygd, Ctsh, Cuzd1, Cwc25, CXORF57, Cyp1b1, CYP3A5, CYP4A22, DAZ2, Dctpp1, Dcun1d3, Ddx46, Dele1, Deptor, Dnaaf19, Dnajb11,
Dock8, Duoxa2, Ecm2, Eef2kmt, Egln3, Eif2ak1, Elovl7, Emcn, Epo, Ermap, Esco2, Etaa1, F10, F2, Fadd, Faf1, Faim, Fancb, Fbp1, Fbxl18, Fbxl20, Fbxo6, Fetub, Foxf1, Foxr1,
Fscn3, Ftcd, Ftsj1, Gapdhs, Gcat, Gcc2, Ggh, Ggt6, Gkn1, Gna15, Gnrhr, Gpa33, Gpr15, Gpx6, Grpel2, Gsn, Guca2a, Gypc, Hdac9, Heyl, Hfe, Hhipl1, Hnrnpa2b1, Hoxb3, Hsd3b1,
Htr7, Hycc1, Ido2, Igf2bp2, Il12rb2, Il17b, Il17rd, Il1a, Il1rap, Il24, Il31ra, Il36g, INS, Isx, Itgam, Itk, Itpripl1, Jag1, Jam2, Kif3b, Klf10, Klhl28, Krt8, Larp4b, Larp7,
Lcn8, Lct, Lenep, Lipi, LOC100129520, Lpin3, Lrrc66, Lyrm2, Mad2l2, Magt1, Map3k1, Mark2, Mat1a, Matn2, Mcoln2, Mmp19, MMP23B, Mmp20, Mocs3, Mrgprx2, Mrpl33, Ms4a2, Mthfs, Mtmr2, Mtx1,
Mybpc2, Mylk4, Nmi, Myo1f, Mzt1, Nanp, Napepld, Nipal1, Nmrk1, Nmt2, Nqo2, Nrn1l, Nudt13, Nxnl2, Oc90, Or13g1, Or13j1, Or4d5, Or4k1, Or52l1, Orc1, Orc5, Parp9, Pask, Pbx1,
Pcdhb15, Pck2, Phkg1, Plag1, Plpp4, Plxnd1, Podn, Pofut1, Pola1, Polr1f, Polr2d, Ppp1r3g, Prkd3, Prr5, Ptges3l, Pwwp2b, Rab40b, Rapgef3, Rbm28, Rbmx2, Reep3, Reep4, Reep6, Rfc4, Rfx2,
Rgr, Riiad1, Rnase10, Rpusd4, Rsf1, Rtkn2, S100a5, Serpina10, Sftpa1, Siglecl1, Slc12a4, Slc15a2, Slc25a30, Slc25a40, Slc25a45, Slc26a11, Slc35f4, Slc44a1, Slc4a11, SLFN12L, Smarce1, Smyd1, Sorcs2, Sost, Sp6,
Sp7, Spaca4, Spdya, Srpk3, Stox1, Stra6, Stx11, Sult1b1, Sult2b1, Sun5, Sycp1, Syngr4, Taf5l, Taok3, TAS2R4, TAS2R60, Tbr1, Tcl1, Tert, Tex13b, Tgm1, Thap7, Thbs1, Thrsp, Tmem164,
Tmem220, Tmem247, Tmprss11f, Tnfsf4, Tnni2, Tox3, Tpk1, Trdn, Trim54, Trip13, Trpm8, Tsga13, Tssk4, Twf1, Ube2b, Ube2w, Usp1, Vegfc, Wdr41, Wdr62, Yipf4, Zfp287, Zhx2, ZNF14, ZNF627
